Relations of Homo sapiens RAPGEF2 in curated interaction databases, through Pathway Commons

RAPGEF2 interacts with AMOTL1 (HPRD) [PMID 16055720]; ANO3 (IntAct/BioGRID) [PMID 26496610]; ARID1A (HPRD) [PMID 16055720]; ARL16 (BioGRID) [PMID 35844135]; ATP5MK (IntAct/BioGRID) [PMID 26496610]; BDP1 (IntAct/BioGRID) [PMID 26496610]; BLTP3A (IntAct/BioGRID) [PMID 26496610]; BRD8 (BioGRID) [PMID 31753913]; BTRC (BioGRID) [PMID 25332235, 25515538, 26091241]; CAD (HPRD) [PMID 16055720]; CFDP1 (HPRD) [PMID 16055720]; CHTF18 (HPRD) [PMID 16055720]; COX5A (IntAct/BioGRID) [PMID 26496610]; CPSF1 (HPRD) [PMID 16055720]; CPSF6 (HPRD) [PMID 16055720]; CTNNB1 (HPRD) [PMID 10873669]; CTTNBP2 (BioGRID) [PMID 25332235]; DDX3X (HPRD) [PMID 16055720]; DHX30 (HPRD) [PMID 16055720]; DIAPH1 (HPRD) [PMID 16055720]; DYRK1A (IntAct) [PMID 35914814]; EPB41L5 (BioGRID) [PMID 25332235]; EPRS1 (HPRD) [PMID 16055720]; ERI3 (IntAct/BioGRID) [PMID 26496610]; FBXW11 (BioGRID) [PMID 25332235, 25515538].
RAPGEF2 interacts with FLNC (BioGRID) [PMID 25332235]; H1-5 (IntAct/BioGRID) [PMID 30021884]; H3-4 (IntAct/BioGRID) [PMID 30021884]; H4C1 (BioGRID) [PMID 25332235]; H4C11 (BioGRID) [PMID 25332235]; H4C12 (BioGRID) [PMID 25332235]; H4C13 (BioGRID) [PMID 25332235]; H4C14 (BioGRID) [PMID 25332235]; H4C15 (BioGRID) [PMID 25332235]; H4C16 (BioGRID) [PMID 25332235]; H4C2 (BioGRID) [PMID 25332235]; H4C3 (BioGRID) [PMID 25332235]; H4C4 (BioGRID) [PMID 25332235]; H4C5 (BioGRID) [PMID 25332235]; H4C6 (BioGRID) [PMID 25332235]; H4C8 (BioGRID) [PMID 25332235]; H4C9 (BioGRID) [PMID 25332235]; HMCN1 (BioGRID) [PMID 25332235]; HMGCS1 (IntAct) [PMID 21765395]; HNRNPK (HPRD) [PMID 16055720]; HNRNPL (BioGRID/HPRD) [PMID 16055720, 28611215]; HNRNPU (HPRD) [PMID 16055720]; HRAS (IntAct) [PMID 10608844]; HSPA1A (IntAct/BioGRID) [PMID 20936779]; HSPA1B (IntAct/BioGRID) [PMID 20936779].
RAPGEF2 interacts with HSPA7 (BioGRID) [PMID 20936779]; HTT (IntAct/BioGRID) [PMID 26496610]; IL16 (BioGRID) [PMID 32296183]; KCTD17 (BioGRID) [PMID 25332235]; KCTD5 (BioGRID) [PMID 25332235]; KIF11 (BioGRID) [PMID 25332235]; KIF5A (IntAct/BioGRID) [PMID 20936779]; KIF5B (IntAct/BioGRID) [PMID 20936779]; LAP3 (BioGRID) [PMID 25332235]; LMNA (BioGRID) [PMID 25332235]; LRR1 (IntAct/BioGRID) [PMID 26496610]; MAGEA9 (BioGRID) [PMID 33961781]; MAGEA9B (BioGRID) [PMID 33961781]; MAGI1 (IntAct/BioGRID) [PMID 11168587, 25332235, 28514442]; MAGI2 (IntAct/HPRD) [PMID 10548487]; MAGI3 (BioGRID) [PMID 25332235]; MESD (IntAct/BioGRID) [PMID 26496610]; MOB4 (IntAct/BioGRID) [PMID 20936779]; MT-ATP8 (IntAct/BioGRID) [PMID 20936779]; MYZAP (HPRD) [PMID 16055720]; NEDD4 (IntAct/BioGRID/HPRD) [PMID 11598133, 16055720, 21765395, 24340059]; NEDD4L (IntAct) [PMID 21765395]; NUDT21 (HPRD) [PMID 16055720]; NUP43 (BioGRID) [PMID 37689310]; PHB2 (IntAct) [PMID 17353931].
RAPGEF2 interacts with PLEC (BioGRID) [PMID 25332235]; POLR2A (HPRD) [PMID 16055720]; POLR2B (HPRD) [PMID 16055720]; POLR2C (HPRD) [PMID 16055720]; POLR2E (HPRD) [PMID 16055720]; POLR2M (HPRD) [PMID 16055720]; POLR3A (HPRD) [PMID 16055720]; PRKCI (IntAct/BioGRID) [PMID 14676191]; PRPF8 (HPRD) [PMID 16055720]; PRPSAP1 (IntAct/BioGRID) [PMID 26496610]; PTPN13 (BioGRID) [PMID 25332235]; RACGAP1 (IntAct/BioGRID) [PMID 26496610]; RALGDS (BioGRID) [PMID 7809086]; RAP1A (IntAct/BioGRID/HPRD) [PMID 10608844, 10934204]; RAP2B (BioGRID/HPRD) [PMID 10934204]; RAPGEF6 (BioGRID) [PMID 33961781]; RPAP2 (HPRD) [PMID 16055720]; RPAP3 (HPRD) [PMID 16055720]; RPS3A (HPRD) [PMID 16055720]; SCYL2 (BioGRID) [PMID 25332235]; SEC62 (IntAct/BioGRID) [PMID 26496610]; SLC25A11 (BioGRID) [PMID 25332235]; SMARCC1 (HPRD) [PMID 16055720]; SND1 (BioGRID) [PMID 25332235]; SNX27 (BioGRID) [PMID 34315543].
RAPGEF2 interacts with SP140L (IntAct/BioGRID) [PMID 26496610]; SPP1 (BioGRID) [PMID 22779921]; SQSTM1 (BioGRID) [PMID 30581152]; SREK1IP1 (IntAct/BioGRID) [PMID 26496610]; SRSF7 (HPRD) [PMID 16055720]; STOM (BioGRID) [PMID 25332235]; THRAP3 (HPRD) [PMID 16055720]; TJP1 (BioGRID) [PMID 25332235]; TNKS (BioGRID) [PMID 25332235]; TRIM25 (BioGRID) [PMID 29117863]; TRMT6 (IntAct/BioGRID) [PMID 26496610]; TTN (BioGRID) [PMID 25332235]; UBC (BioGRID) [PMID 25332235]; URI1 (HPRD) [PMID 16055720]; USP11 (IntAct/BioGRID) [PMID 26496610]; VIRMA (BioGRID) [PMID 29507755]; VPS50 (IntAct/BioGRID) [PMID 26496610]; VSIG8 (BioGRID) [PMID 25332235]; WBP2 (HPRD) [PMID 16055720]; WDR91 (IntAct/BioGRID) [PMID 26496610]; WWOX (BioGRID) [PMID 24550385, 30619736]; XIAP (IntAct/BioGRID) [PMID 26496610]; XPO1 (BioGRID) [PMID 26673895]; YAP1 (IntAct/BioGRID) [PMID 24255178, 24366813, 30472188]; YBX1 (HPRD) [PMID 16055720].
RAPGEF2 interacts with YWHAB (BioGRID) [PMID 35271311]; YWHAE (IntAct/BioGRID) [PMID 35271311, 36931259]; YWHAG (IntAct/BioGRID) [PMID 35271311, 36931259]; YWHAH (IntAct/BioGRID) [PMID 35271311, 36931259]; YWHAQ (IntAct/BioGRID) [PMID 36931259]; YWHAZ (IntAct/BioGRID) [PMID 15161933, 35271311]; ZNF512B (IntAct/BioGRID) [PMID 26496610]; ZNRD2 (BioGRID) [PMID 25332235].